Organism: Mus musculus
Source: Alliance of Genome Resources curated wild-type expression
Aspect: anatomical structure

Genes expressed here (66):
- Kdm1a (lysine (K)-specific demethylase 1A): (TS26, RNA in situ); (TS27, RNA in situ); 3 more
- Sulf1 (sulfatase 1): (TS25, RNA in situ) PMID:23074159
- Wnt9a (WNT family member 9A): (TS25, RNA in situ)
- Fut9 (fucosyltransferase 9): (TS23, RNA in situ)
- Sulf2 (sulfatase 2): (TS25, RNA in situ) PMID:23074159
- Ctnnb1 (catenin beta 1): (TS25, immunohistochemistry) PMID:21936019
- Dnmt1 (DNA methyltransferase 1): (TS25, RNA in situ); (TS25, RNA in situ) PMID:23920106; 3 more
- Fgf9 (fibroblast growth factor 9): (TS25, RNA in situ)
- Kit (Kit proto-oncogene receptor tyrosine kinase): (TS25, RNA in situ) PMID:21905163; (TS25, RNA in situ)
- Acta2 (actin alpha 2, smooth muscle, aorta): (TS25, immunohistochemistry) PMID:21936019; (TS25, immunohistochemistry) PMID:25968320; 2 more
- Rspo4 (R-spondin 4): (TS25, RNA in situ)
- Cd44 (CD44 antigen): (TS27, RNA in situ); (TS25, RNA in situ)
- Hic1 (hypermethylated in cancer 1): (TS23, RNA in situ)
- Mbd2 (methyl-CpG binding domain protein 2): (TS25, RNA in situ)
- Wnt1 (WNT family member 1): (TS25, RNA in situ)
- Isl1 (ISL1 transcription factor, LIM/homeodomain): (TS23, RNA in situ)
- Myl9 (myosin, light polypeptide 9, regulatory): (TS23, RNA in situ)
- Bmi1 (Bmi1 proto-oncogene, polycomb ring finger): (TS25, RNA in situ)
- Zeb2 (zinc finger E-box binding homeobox 2): (TS25, RNA in situ)
- Etv1 (ets variant 1): (TS25, RNA in situ)
- Rspo2 (R-spondin 2): (TS25, RNA in situ)
- Rnf187 (ring finger protein 187): (TS25, RNA in situ)
- Apobec2 (apolipoprotein B mRNA editing enzyme, catalytic polypeptide 2): (TS28, RNA in situ) PMID:23920106; (TS25, RNA in situ) PMID:23920106
- Ptk2 (PTK2 protein tyrosine kinase 2): (TS25, RNA in situ)
- Krt20 (keratin 20): (TS25, RNA in situ)
- Actg2 (actin, gamma 2, smooth muscle, enteric): (TS25, RNA in situ)
- Dnmt3a (DNA methyltransferase 3A): (TS24, RNA in situ); (TS26, RNA in situ); 4 more
- Wnt2 (WNT family member 2): (TS25, RNA in situ)
- Amhr2 (anti-Mullerian hormone type 2 receptor): (TS25, RNA in situ) PMID:21905163; (TS25, RNA in situ)
- Ddr2 (discoidin domain receptor family, member 2): (TS25, RNA in situ)
- Rac1 (Rac family small GTPase 1): (TS25, RNA in situ)
- Pelo (pelota mRNA surveillance and ribosome rescue factor): (TS25, RNA in situ)
- Meis1 (Meis homeobox 1): (TS23, RNA in situ)
- Lrp5 (low density lipoprotein receptor-related protein 5): (TS25, RNA in situ)
- Wif1 (Wnt inhibitory factor 1): (TS25, RNA in situ)
- Sox10 (SRY (sex determining region Y)-box 10): (TS25, RNA in situ)
- Ror1 (receptor tyrosine kinase-like orphan receptor 1): (TS25, RNA in situ)
- Wnt3a (WNT family member 3A): (TS25, RNA in situ)
- Aldh1a2 (aldehyde dehydrogenase family 1, subfamily A2): (TS23, RNA in situ)
- Tet1 (tet methylcytosine dioxygenase 1): (TS28, RNA in situ) PMID:23920106; (TS25, RNA in situ) PMID:23920106
- Apobec3 (apolipoprotein B mRNA editing enzyme, catalytic polypeptide 3): (TS25, RNA in situ) PMID:23920106
- Mif (macrophage migration inhibitory factor (glycosylation-inhibiting factor)): (TS25, RNA in situ)
- Pms2 (PMS1 homolog2, mismatch repair system component): (TS25, RNA in situ) PMID:23920106; (TS28, RNA in situ) PMID:23920106
- Nfib (nuclear factor I/B): (TS23, RNA in situ)
- Ror2 (receptor tyrosine kinase-like orphan receptor 2): (TS25, RNA in situ)
- Tet2 (tet methylcytosine dioxygenase 2): (TS25, RNA in situ) PMID:23920106; (TS28, RNA in situ) PMID:23920106
- Rspo3 (R-spondin 3): (TS25, RNA in situ)
- Wdr77 (WD repeat domain 77): (TS25, RNA in situ)
- Cd24a (CD24a antigen): (TS25, RNA in situ)
- Lef1 (lymphoid enhancer binding factor 1): (TS25, RNA in situ)
- Wnt2b (wingless-type MMTV integration siteWNT): (TS25, RNA in situ)
- Adgre1 (adhesion G protein-coupled receptor E1): (TS25, RNA in situ)
- Kremen1 (kringle containing transmembrane protein 1): (TS25, RNA in situ)
- Wnt11 (WNT family member 11): (TS25, RNA in situ)
- Itga4 (integrin alpha 4): (TS25, RNA in situ)
- Kmt2c (lysine (K)-specific methyltransferase 2C): (TS23, RNA in situ)
- Smug1 (single-strand selective monofunctional uracil DNA glycosylase): (TS28, RNA in situ) PMID:23920106; (TS25, RNA in situ) PMID:23920106
- Esrrg (estrogen-related receptor gamma): (TS23, RNA in situ)
- Ar (androgen receptor): (TS25, immunohistochemistry) PMID:11735006
- Mbd4 (methyl-CpG binding domain protein 4): (TS25, RNA in situ) PMID:23920106; (TS28, RNA in situ) PMID:23920106
- Ilf3 (interleukin enhancer binding factor 3): (TS25, RNA in situ)
- Ebf3 (early B cell factor 3): (TS25, RNA in situ)
- Pitx2 (paired-like homeodomain transcription factor 2): (TS23, RNA in situ)
- Hs6st2 (heparan sulfate 6-O-sulfotransferase 2): (TS25, RNA in situ) PMID:23074159
- Usf1 (upstream transcription factor 1): (TS23, RNA in situ)
- Dnmt3b (DNA methyltransferase 3B): (TS23, RNA in situ); (TS24, RNA in situ); 1 more

Further genes annotated to more specific terms (1):
- Lrp6 (low density lipoprotein receptor-related protein 6)

Structure: muscle layer of pelvic urethra of female
The muscle layer of pelvic urethra of female (muplur) (syn: muscularis propria of pelvic urethra of female) (TS:23-TS:28) is the thicker layer of smooth muscle towards the outside of the pelvic urethra. Subdivided into dorsal/ventral (to TS:27). At TS:28, subdivided into smooth muscle layer of pelvic urethra of female and rhabdosphincter of female (syn: striated muscle layer of pelvic urethra of female).
Identifier: EMAPA:28771
Parent terms: is a female lower urogenital tract muscle; part of pelvic urethra of female
Child terms with annotated genes: muscle layer of ventral pelvic urethra of female (43); muscle layer of dorsal pelvic urethra of female (43)
